Gene set: PMC9069107-Table 3.Xlsx-Down-Regurated genes-Table S3 384 Downregulated Genes In The High-Immunity Cohort
Species: Homo sapiens
Database: Enrichr library Rummagene signatures
Study: PMC9069107
Set type: gene sets mined from supplementary tables of open-access papers
Resource: https://rummagene.com/

Labelled down (390):
AADACL2, AADACL3, ABCA12, ACER1, ADCY8, AGR3, AKR1B10, AKR1B15, ALDH3B2, ALOX12B, ALOXE3, AMY1A, AMY1B, AMY1C, AMY2A, AMY2B, ANXA8, ANXA8L1, AP1M2, AQP3, AQP5, ARG1, ASPRV1, ATP12A, BBOX1,
BNC1, BNIPL, CA10, CACNG7, CALML3, CALML5, CAPNS2, CASP14, CBLC, CBLN2, CDH22, CDSN, CEACAM1, CEACAM5, CEACAM6, CEACAM7, CHP2, CHRNA9, CIDEA, CLCA2, CLDN17, CLDN4, CLEC2D, CNFN, CNTN6,
CNTNAP5, COL17A1, COL20A1, COL2A1, COL4A6, CRABP1, CRABP2, CRCT1, CSF3, CSMD3, CST6, CWH43, CXCL5, CXCL6, CXCR1, CYP24A1, CYP4F22, CYP4F3, DAB1, DCX, DEFB1, DEFB103A, DEFB103B, DEFB4A, DEFB4B,
DLX2, DLX3, DSC1, DSC2, DSC3, DSG1, DSG3, DSP, DUOXA1, DUOXA2, EDN3, ELMOD1, EPGN, EPHX3, EPN3, EPPK1, EREG, EVPL, FADS6, FAM25A, FAM25C, FAM25G, FAT3, FERMT1, FETUB,
FEV, FGF10, FGFBP1, FGFR3, FLG2, FOXN1, FOXQ1, GABRA2, GABRA4, GAP43, GGT6, GJB2, GJB3, GJB4, GJB5, GJB6, GPR15LG, GPR87, GPRIN2, GPX2, GRHL2, GRHL3, GRIA1, GRIA2, GRIA4,
GRID2, GSDMC, HAL, HAPLN1, HEPHL1, HMX1, HOXD11, HS3ST6, IGF2BP1, IGFL2, IGFL3, IGFL4, IL11, IL20RB, IL38, IRX4, ITGB6, IVL, KANK4, KCNA4, KCNQ2, KERA, KLK10, KLK11, KLK12,
KLK13, KLK5, KLK6, KLK7, KLK8, KLK9, KPRP, KRT1, KRT10, KRT14, KRT15, KRT16, KRT17, KRT2, KRT25, KRT33A, KRT5, KRT6A, KRT6B, KRT6C, KRT71, KRT74, KRT75, KRT77, KRT78,
KRT79, KRT80, KRT9, KRTDAP, LAD1, LCE1B, LCE1C, LCE1E, LCE1F, LCE3A, LCE3B, LCE3C, LCE3D, LCE3E, LCE6A, LCN2, LGALS7, LGALS7B, LGR5, LHX8, LIPK, LIPM, LIPN, LMO1, LRP1B,
LRRTM3, LY6D, LY6G6C, LYPD3, MAL2, MEOX2, MMP1, MMP10, MMP3, MS4A15, MSMP, NDP, NDST3, NEFM, NEU2, NGEF, NLRP10, NOS1, NPTX2, NRXN1, NTSR1, ODAD2, OTOP3, OTOR, OVOL1,
OVOL2, PCK1, PDZK1IP1, PGC, PGLYRP3, PGLYRP4, PIK3C2G, PIWIL1, PKP1, PKP3, PLA2G2F, PLA2G3, PLA2G4D, PLA2G4E, PLA2G4F, PNPLA1, POF1B, POU2F3, PPBP, PPP2R2C, PRB1, PRB2, PRB3, PRB4, PRH1,
PRH2, PROM2, PRSS1, PRSS2, PRSS22, PRSS3, PRSS3P2, PRSS8, PSAPL1, PSG1, PSG3, PSG4, PSG6, PSG7, PSG8, PSG9, PSORS1C2, PTN, PTPRN, QRFPR, RAB25, RAET1E, RAET1G, RAET1L, RELN,
REN, RHOV, RNF222, ROS1, RP1, RPTN, RTL1, S100A14, S100A2, S100A7, S100A7A, S100A7P3, S100A8, S100A9, SACK1A, SACK1B, SACK1C, SBSN, SCEL, SCGB1A1, SCGB2A1, SCGB2A2, SCGN, SCNN1A, SCNN1G,
SDR16C5, SDR9C7, SERPINA12, SERPINB12, SERPINB13, SERPINB2, SERPINB3, SERPINB4, SERPINB5, SERPINB7, SFN, SFTPD, SH3RF2, SHISA9, SLC10A6, SLC15A1, SLC18A3, SLC1A6, SLC26A9, SLC39A2, SLC5A1, SLC6A11, SLC6A14, SLC6A2, SLITRK6,
SLPI, SLURP1, SOST, SOX11, SOX21, SPHKAP, SPINK5, SPINK6, SPINK7, SPRR1A, SPRR1B, SPRR2A, SPRR2B, SPRR2D, SPRR2E, SPRR2F, SPRR2G, SPRR4, ST8SIA2, ST8SIA5, STAC2, STMN2, SULT1E1, SULT2B1, SYT8,
SYTL5, TAC1, TACSTD2, TFAP2B, TGM1, TGM3, THEM5, TMEFF2, TMEM132D, TMEM184A, TMEM40, TMEM45B, TMPRSS11D, TMPRSS4, TNS4, TP63, TRHDE, TRIM29, UGT1A10, UGT1A6, UGT1A7, UGT1A8, UGT1A9, ULBP1, ULBP2,
ULBP3, UNC5D, UNC93A, USH1G, VAT1L, VIT, VSNL1, WFDC12, WFDC5, WIF1, WNT7B, XDH, XIRP2, ZFP42, ZNF750
